Organism: Homo sapiens
Source: ChIP-Atlas target genes
Method: ChIP-seq peaks within 5 kb of the transcription start site, averaged over public experiments; at most 1,000 genes are listed

Genes ranked by mean peak score (1000):
LIN28A, FAM24A, MTRNR2L2, MSH3, DHFR, IQSEC3, XKR7, NPAS4, NKX1-1, KCNH7, GLRA1, HTR5A, L1CAM, MTRNR2L8, CELSR3, EPHA10, SCRT1, INSM2, CPLX2, MAPK8IP2, SMIM17, MTRNR2L1, RAB37, DLGAP3, RTBDN,
BARHL1, SST, SIGLEC10, CYB5R4, CHGB, SNAP25, UNC80, NPPB, GDAP1L1, FRG2C, VWC2L, SRRM3, LHFPL5, MMP24, DUX4, OGDHL, PTPRN, HES3, CABP7, SCGN, HPCA, SLC12A5, MYT1, CHRNB2, KCNH6,
DNAJC6, ANK1, SCRT2, PRMT8, CCDC92B, NTSR2, RANBP3, KCNK12, RESP18, MARCHF4, SLC39A3, VGF, NRSN1, CNOT3, PDE4C, GRM1, STMN3, RTEL1, PDE1C, ATCAY, PGBD5, SEZ6, CPNE9, CHGA, OPRM1,
USP30, SVOP, GRM2, KDM3A, NEUROD1, WDR74, KLF11, FBXL16, SYNDIG1L, SLC7A6OS, PRMT7, ST8SIA3, EVI5, TMEM181, HRH3, FRG2, RBM28, MATCAP1, EXOC3L1, CRH, SCAMP5, H4C12, CHRM4, CEMIP, GJA10,
BICDL1, GPR6, HBM, HBA2, AP3B2, STX16, TMEM242, HS3ST2, SNTG1, SCG3, PTPRS, NOC3L, PROCR, GTF3C3, MFF, SLC7A14, CTXN2, ARL6IP1, CDIP1, SLC18A3, CHAT, PIK3R3, LEMD3, PSMD3, INA,
GRM4, ZNFX1, ZMYND10, NPRL2, CYB561D2, GRIA2, SEZ6L2, ASPHD1, ANKRD36C, ACSL3, AATF, CFAP65, CDK5R2, RGPD2, RGPD1, CCDC200, KCNH4, NSFL1C, HDAC2, TMEM107, WDR36, FAAP20, TMEM121B, CLVS1, AKAIN1,
PRMT5, HBQ1, HBA1, EGR4, HEMK2, ATP6V1B2, UTP11, TACO1, TNXB, CPNE4, C4B_2, C4B, ZFYVE27, AIP, STAT3, NPDC1, GCFC2, UNC13A, SLBP, NDUFAF5, ESF1, HHATL, DPY19L4, PCDH8, NSG2,
SRP19, PAQR4, KREMEN2, HCN2, RAB11FIP4, PCNA, KATNA1, RNF103-CHMP3, RMND5A, NCAN, USP14, HEXD, PCSK1, KCNC3, FMNL3, DRD2, DDX1, ANKRD36, ACSL6, PET117, KAT14, FTL, TRIP4, PTMA, HDAC4,
ZBTB4, STK25, SLC35G6, POLR2A, DHRS2, CCNL1, ACTA1, PMS2, MED31, C17orf100, AIMP2, SCFD1, DNER, AKAP10, ZPBP2, RNASEH1, IKZF3, OPRL1, LKAAEAR1, GADD45A, COPS7B, CEACAM5, CDC27, ANKRD34C, H4C3,
H1-6, FANCD2, CTNNB1, SPR, LOC110384692, C4A, RFC1, TMEM169, PECR, KANSL3, FER1L5, C14orf93, CPPED1, KCNC1, AAR2, RNF130, NDUFS3, KBTBD4, GPRIN1, AP3S2, UFL1, CDK5RAP1, NSUN5, SMPD3, INTS6,
ID2, EIF4A3, TMEM179, SYP, SPATA25, SH2D3C, S100A8, PGRMC2, NEURL2, IPMK, HTR1A, CTSA, CISD1, CENPA, INTS12, GSTCD, DPP10, DHDDS, WASHC2C, NME1-NME2, NME1, MRPL21, IGHMBP2, DISP2, CDK5RAP3,
ATP5F1E, SRP68, NCOA5, HEATR5A, GALR2, TOB1, SNX5, NFKBIZ, MGME1, FBLL1, TRPM8, MRPL39, IRF9, DIABLO, CMTR2, SLC25A10, SIRT4, RABGGTA, HMGA1, CTF1, BCL7C, XKR9, LACTB2, TPH2, POU4F2,
PLEKHM3, LARS2, GRIK2, GPR78, GPR158, CTNNA2, SAYSD1, H1-2, GDAP1, ABCC6, ZNF84, TMX3, RUNDC3A, CCDC102B, SLC25A3, YARS1, S100PBP, RBBP5, TAF5, RPLP0, KIF16B, CWC25, VPS29, SNRPB2, RPLP1,
RAD9B, PDHB, CDC16, TBC1D15, STX18, DLL3, SF3A3, ODC1, METTL15, KIF18A, EBAG9, ARSG, ANKHD1-EIF4EBP3, ANKHD1, XPO5, POLH, HEXIM1, SLC30A6, RUVBL1, IPO4, GTPBP6, EEFSEC, CETN3, THADA, MTHFD1,
HECTD1, SYNJ1, SNRPB, RSRP1, HES6, PTDSS1, MTERF3, H4C4, FAM237A, LRRC37A3, ZC3H6, SRP54, COMMD1, CCT4, EBPL, CITED2, PRDX1, HLTF, DNAJC11, NPM1, LRRC59, H4C15, H4C14, GTF3C5, CEACAM18,
XKR4, SKOR1, POU4F3, POLDIP3, PLCH2, PCBP3, LINGO1, TINF2, NDUFAF3, MRPL58, MAPK8IP1, FAAH, DALRD3, CALM2, RPS7, RAD50, VTN, TMEM230, SARM1, PCK2, NRL, UTS2R, TOMM5, LDAH, TRIM44,
POLR3D, NECAP2, VSX1, PTP4A2, ELAVL3, CPQ, RTN2, PSMF1, PPM1N, HEXB, CALM1, ALG1, TMEM101, SRSF6, SPG11, RBM12, NET1, MTF2, HS3ST3B1, DNMT3A, DHRS4, CPNE1, BMS1, RAD54L2, PAQR7,
MARCHF11, LAMP1, FUS, COX5B, SSTR5, NXT1, E2F6, ATIC, MTCL3, LTB4R, CIDEB, ACTL6B, RPL31, MRPS18C, HELQ, PLAG1, CHCHD7, TSEN15, PRORP, PPP2R3C, POLR2J3, NMS, MCOLN1, BRMS1L, AXIN2,
RGS20, NXF1, MRPL55, FAM133B, DUS2, DDX28, ZSCAN30, NOP14, KCNB1, GRK4, FAM53C, CNTRL, CDC25C, C5, TM9SF1, RPS16, RANBP2, PHF20, NUF2, FABP1, DHRS4L2, TM9SF4, SLC35G2, PMVK, NHLRC1,
MNAT1, DTD2, TRAF6, SNRPG, RHOB, RAG1, CCAR2, C8orf58, WDR43, STXBP5L, SMG8, SCGB1D2, RPL6, RPH3A, PTPN11, OR1E2, NTNG1, LGALS13, ID1, TAF7, SNF8, PA2G4, LRPAP1, LONP2, ABCC11,
VPS25, SRSF2, PRKDC, MFSD11, MCM4, CCDC66, UQCC6, YIF1A, UNK, TMEM151A, POLR2C, MIA2, H3C12, H3-3B, H2BC17, H2AC17, GLS2, EIF1AD, DDIT4, CTDSPL, BANF1, ARL14EP, AGK, TTC32, TRIM67,
SUPT7L, SLC4A1AP, NBPF1, GGA2, FNIP1, FN3K, CRB1, PRG3, PEX3, NID1, NDUFA12, CCND3, CCDC43, C17orf75, ADAT2, TOP3B, SREK1IP1, POLR3E, PARL, CWC27, TERF1, RPS2, RNF151, PRLHR, PLXDC1,
MDP1, EBF4, CHMP4A, TSPAN10, TRAPPC6B, TMA16, SUGCT, RPL13A, PPY, PPP1R3E, PNN, PDIA6, OAZ1, NPLOC4, NOL7, NDUFC2-KCTD14, NDUFC2, NDUFAF1, MPLKIP, MAT2A, GSR, DCLRE1C, ATP5IF1, PNPT1, PHF3,
ENO1, CCDC88C, AEBP2, ZNF770, TOMM40L, SOD2, SLC35A3, RPL22L1, MOB4, CKMT1A, APOA2, ZNF337, RPS6, LRP2BP, LHFPL4, ANKRD37, ADCYAP1, ABCA3, ZNF451, USP7, UBE2Q1, SLC39A4, NUP54, H2BC5, H1-4,
CPSF1, BRF2, TMEM200A, SAMD3, RAB3C, PRKCSH, LONP1, ODAD3, CATSPERD, ZNF292, WTAP, TAS1R3, FAN1, EXOC2, COQ8A, SLC38A2, MYLIP, MRPL3, KNL1, FOXJ3, DDX19A, DCAF10, APOB, AMER3, UCKL1,
RNF216, PSPH, PSMD9, HPD, CLCN7, CCT6A, TSLIG1, WDR24, RBBP4, PLEKHG4, OSBPL8, KRI1, EEF1AKMT4-ECE2, EEF1AKMT4, CDKN2D, ZNG1F, ZNG1E, ZNG1C, ARL5A, ALG3, ZNF843, SLC45A4, NOL10, NFKBIL1, MRPL19,
MMAA, DDX39B, ATP6V1G2, AARS2, ZNF473, VRK3, USH1G, SMARCD2, PNRC1, PIGU, PDCD2L, OTOP2, ZNF425, ZNF398, TBC1D19, SGK1, SCNN1G, PPIP5K1, PLCB1, NOB1, MRPL53, CSE1L, CKMT1B, CEP295, TLCD3B,
SNX29, SCHIP1, RNF114, RAMAC, POLE4, NEUROD4, HMGN3, CYCS, CERS6, BCL7B, B2M, THOC3, SAR1B, PCIF1, MEIS1, LBP, HNRNPC, ANO10, ABHD5, ZSCAN25, ZNF219, UBE2D3, TVP23B, IFT56, TJAP1,
SPAG4, SNAP47, RUSF1, RBSN, MMADHC, JUN, JMJD4, ERLIN2, CISD2, YTHDC1, TTPAL, SEC23A, RBM45, PDE11A, MTERF1, MARCHF7, FTCDNL1, EIF4EBP2, ATF2, STARD4, SLTM, RTN4RL1, RPL27A, MRPL44, MLLT1,
H4C11, FANCL, DPH1, CNPY3, TCFL5, SYNRG, RPS12, RCBTB2, PRMT9, NUP62, IL4I1, DNAJC14, CSNK2A1, CCT2, C15orf40, ATF5, ADAT1, TUFT1, TSEN54, TATDN3, SRSF3, SP140L, SLC25A21, RPS3, R3HCC1,
NSL1, NHEJ1, LTV1, FOXRED2, COPS8, CASKIN2, ZSCAN12, RPL37A, FAM177A1, ASH1L, ZNRF2, TOB2, TBC1D13, RIOK2, PRRT2, PFDN5, NME6, MYG1, MIPOL1, MAZ, LACC1, INPP1, CCDC59, CCDC122, UBE2S,
RBL1, RBBP6, MTIF2, KDM4A, TTI1, SNRPD1, SEC62, RPRD1B, RNF227, RETSAT, PITRM1, NCOA3, MRPS35, MRPS24, MAVS, LMCD1, ITFG2, IARS1, EAPP, CEBPE, CDC5L, ASCC3, TUBB3, TIGD1, THAP5,
SQSTM1, RPS27L, RPL37, RIF1, NYAP2, NAA20, MRS2, MRPS31, MC1R, LUC7L, GINS1, GARS1, EIF4E2, DNAJB9, DBX1, TEX46, SPON2, SOST, SLC36A4, PRKAR1B, PPM1D, PCSK9, MTX2, MST1, MRPL45,
KDM1A, GORASP2, FAM163B, CSTF1, COX7A2, CCDC88A, AURKA, TTLL4, TMEM238, RPL28, NOP9, LCLAT1, GET4, FAM76B, DHRS1, DCAF11, CEP57, CDKN2AIP, CDCA7, CAMTA1, AVEN, TTI2, TRIM32, TPRA1, SRSF11,
RBAK-RBAKDN, RBAK, PYROXD2, MCM2, GAPDH, CSNK1G3, CMTM5, HAPSTR1, ASTN2, UNG, UGDH, TMEM41A, SGF29, PODXL2, PCID2, PCCB, NUCLEOLIN, KLHL27, GOLIM4, CUL4A, BTG1, ATP5F1B, ALKBH2, WDR11, TUBGCP3,
TNRC6B, SLC16A3, RPS5, RBM25, POMT1, NUP107, NUBP1, MRPS2, MBIP, EPM2A, DDX5, CUL5, PIERCE1, ANAPC11, ALYREF, ZNF783, ZNF286A, TPK1, TMEM268, TMEM186, RRP1B, PMM2, OLA1, MRPL20, MRPL1,
MLXIP, HSF2BP, COPS6, AK2, ZNHIT3, ZGPAT, TM7SF2, RPL5, PPP1R27, MCRIP1, FAM149B1, ECD, RIMOC1, ARFRP1, ZCCHC7, STK17A, SPATC1L, SLC35F5, RPF1, RPAP3, RIOK1, PIGL, NCOR1, MED23, CSRNP2,
CAGE1, CADM1, BBS1, ZNF579, TRMT61B, STAU1, SF3B5, RPL36AL, RPL23, RBM34, MGAT2, GRPEL1, GPRC5B, DDX27, DDX19B, ZNF205, ZBTB45, TSC1, TRPM3, TMSB10, PTPN4, MAPK8, LYZ, IST1, HNRNPH1,
GFI1B, FRA10AC1, DPP6, DGAT2, CDH23, CACNA1B, BAZ2B, AURKAIP1, AIG1, ZFPM1, WFDC3, SLX4IP, PPP4R3B, POLR2J, NLE1, MKKS, HM13, GTF3C4, FGFBP3, EIF2AK3, DNTTIP1, DDX31, CHEK1, BAMBI, ASIP,
UBOX5, UBB, SPAAR, SNRNP200, RPS20, RPL10A, RAB11FIP5, PHETA2, P4HA1, NAGA, MVD, MRPL40, IP6K1, HIRA, H3C3, H2BC3, FASTKD5, DISP3, CNIH4, ALDH3A2, WASHC4, VPS33A, USPL1, TESK1, SUPT3H

Factor: ZNF334 (zinc finger protein 334)
